Organism: Homo sapiens
Source: Gene Ontology annotations
Aspect: biological process
Evidence codes: IBA biological aspect of ancestor; IDA direct assay; IEA electronic annotation; IGI genetic interaction; IMP mutant phenotype

Genes annotated directly (4):
- MTHFR (methylenetetrahydrofolate reductase): acts upstream of, IGI with UniProtKB:P53128 PMID:10551815 | involved in, IBA; IEA
- MTR (5-methyltetrahydrofolate-homocysteine methyltransferase): involved in, IMP (occurs in skin fibroblast) PMID:23825108; IBA; IEA
- MTRR (5-methyltetrahydrofolate-homocysteine methyltransferase reductase): involved in, IDA PMID:11466310; IBA; IEA
- MTHFD1 (methylenetetrahydrofolate dehydrogenase, cyclohydrolase and formyltetrahydrofolate synthetase 1): acts upstream of, IMP (occurs in fibroblast) PMID:25633902

Further genes annotated to more specific terms (4):
- BHMT2 (betaine--homocysteine S-methyltransferase 2)
- BHMT (betaine--homocysteine S-methyltransferase)
- MRI1 (methylthioribose-1-phosphate isomerase 1)
- NIT2 (nitrilase family member 2)

GO term: L-methionine biosynthetic process
The chemical reactions and pathways resulting in the formation of L-methionine, the L-enantiomer of (2S)-2-amino-4-(methylsulfanyl)butanoic acid.
Identifier: GO:0071265
Synonyms: L-methionine anabolism; L-methionine biosynthesis; L-methionine formation; L-methionine synthesis
Parent terms: is a sulfur amino acid biosynthetic process; is a L-methionine metabolic process; is a aspartate family amino acid biosynthetic process
Child terms with annotated genes: 'de novo' L-methionine biosynthetic process (1); L-methionine salvage (5)
